Drugs and their targets in the Therapeutic Target Database (DSigDB)
Organism: Homo sapiens

CHEMBL386837: inhibitor of KCNA5
CHEMBL1088804: inhibitor of KCNA5
CHEMBL314328: inhibitor of KCNA5
CHEMBL1088805: inhibitor of KCNA5
CHEMBL1090793: inhibitor of KCNA5
Dronedarone: drug s of KCNA5; blocker of KCNA5
CHEMBL1088803: inhibitor of KCNA5
CHEMBL178707: antagonist of MCHR1; drug s of MCHR1; blocker of KCNA5
4-aminopyridine: drug s of KCNA5, KCNJ5; blocker of KCNA5, KCNJ5
SODIUM BICARBONATE: drug s of KCND3, CACNA1H; blocker of KCND3, CACNA1H
CHEMBL1172206: inhibitor of KCNH2
CHEMBL513258: inhibitor of KCNH2
AGN-PC-00KFNB: inhibitor of KCNH2
CHEMBL42557: inhibitor of KCNH2
CHEMBL148280: inhibitor of KCNH2
CHEMBL300907: inhibitor of KCNH2
CHEMBL487763: inhibitor of KCNH2
Dofetilide: drug s of KCNH2; blocker of KCNH2
CHEMBL463585: inhibitor of KCNH2
propafenone: drug s of KCNH2; blocker of KCNH2
CHEMBL40584: inhibitor of KCNH2
CHEMBL565638: inhibitor of KCNH2
CHEMBL571073: inhibitor of KCNH2
Alemcinal: inhibitor of KCNH2
2-Phenyl-3-(4-piperidinyl)-1H-indole: inhibitor of KCNH2
CHEMBL459176: inhibitor of KCNH2
CHEMBL1171823: inhibitor of KCNH2
GW-3430: inhibitor of KCNH2
Betrixaban: inhibitor of KCNH2
Norastemizole: blocker of KCNH2
Terikalant: inhibitor of KCNH2
CHEMBL43697: inhibitor of KCNH2
AGN-PC-07CPZM: inhibitor of KCNH2
CHEMBL492447: inhibitor of KCNH2
CHEMBL492448: inhibitor of KCNH2
E-4031: inhibitor of KCNH2
Desmethylastemizole: inhibitor of KCNH2; blocker of KCNH2
MK-499: inhibitor of KCNH2
CHEMBL43819: inhibitor of KCNH2
Ziprasidone hydrochloride: inhibitor of KCNH2
